microRNA set: 6430550D23Rik
Species: Mus musculus
Database: miEAA, NPInter mature

microRNAs (1):
mmu-miR-668-3p
